MIR4523
Gallus gallus, miEAA, miRTarBase mature

microRNAs (2):
gga-miR-199-5p, gga-miR-23b-5p
